# LYL1 (LYL1 basic helix-loop-helix family member) (part 3 of 5)

Organism: Homo sapiens
Source: GTRD 20.06
Method: at least one ChIP-seq meta-cluster of the factor in the promoter, -1000 to +100 bp from the transcription start site

Bound genes, continued:
ENSG00000268230 ENSG00000268266 ENSG00000268267 ENSG00000268364 ENSG00000268729 ENSG00000268758 ENSG00000268804 ENSG00000268847 ENSG00000268849 ENSG00000268858 ENSG00000268997 ENSG00000269019 ENSG00000269028 ENSG00000269038 ENSG00000269054 ENSG00000269139 ENSG00000269145 ENSG00000269181 ENSG00000269243 ENSG00000269303 ENSG00000269307 ENSG00000269388 ENSG00000269403 ENSG00000269533 ENSG00000269580
ENSG00000269590 ENSG00000269711 ENSG00000269737 ENSG00000269921 ENSG00000269961 ENSG00000270136 ENSG00000270149 ENSG00000270160 ENSG00000270177 ENSG00000270202 ENSG00000270209 ENSG00000270258 ENSG00000270332 ENSG00000270344 ENSG00000270427 ENSG00000270504 ENSG00000270576 ENSG00000270591 ENSG00000270614 ENSG00000270673 ENSG00000270690 ENSG00000270761 ENSG00000270799 ENSG00000270876 ENSG00000270980
ENSG00000270982 ENSG00000271018 ENSG00000271040 ENSG00000271099 ENSG00000271240 ENSG00000271333 ENSG00000271335 ENSG00000271361 ENSG00000271380 ENSG00000271494 ENSG00000271538 ENSG00000271681 ENSG00000271698 ENSG00000271707 ENSG00000271727 ENSG00000271741 ENSG00000271849 ENSG00000271853 ENSG00000271855 ENSG00000271857 ENSG00000271888 ENSG00000271943 ENSG00000271949 ENSG00000271980 ENSG00000271991
ENSG00000272053 ENSG00000272081 ENSG00000272086 ENSG00000272104 ENSG00000272146 ENSG00000272162 ENSG00000272166 ENSG00000272172 ENSG00000272192 ENSG00000272195 ENSG00000272269 ENSG00000272273 ENSG00000272298 ENSG00000272346 ENSG00000272410 ENSG00000272502 ENSG00000272524 ENSG00000272525 ENSG00000272562 ENSG00000272617 ENSG00000272645 ENSG00000272647 ENSG00000272662 ENSG00000272677 ENSG00000272679
ENSG00000272693 ENSG00000272721 ENSG00000272752 ENSG00000272772 ENSG00000272822 ENSG00000272869 ENSG00000272888 ENSG00000272931 ENSG00000272933 ENSG00000272967 ENSG00000272969 ENSG00000272980 ENSG00000272994 ENSG00000273004 ENSG00000273015 ENSG00000273106 ENSG00000273129 ENSG00000273154 ENSG00000273155 ENSG00000273179 ENSG00000273184 ENSG00000273189 ENSG00000273249 ENSG00000273257 ENSG00000273269
ENSG00000273272 ENSG00000273341 ENSG00000273345 ENSG00000273432 ENSG00000273472 ENSG00000273485 ENSG00000273537 ENSG00000273618 ENSG00000273674 ENSG00000273767 ENSG00000273812 ENSG00000274154 ENSG00000274310 ENSG00000274322 ENSG00000274430 ENSG00000274520 ENSG00000274717 ENSG00000274760 ENSG00000274874 ENSG00000274892 ENSG00000274934 ENSG00000275115 ENSG00000275294 ENSG00000275312 ENSG00000275359
ENSG00000275468 ENSG00000275630 ENSG00000275645 ENSG00000275674 ENSG00000275693 ENSG00000275871 ENSG00000275944 ENSG00000275945 ENSG00000275971 ENSG00000276087 ENSG00000276140 ENSG00000276156 ENSG00000276185 ENSG00000276229 ENSG00000276362 ENSG00000276418 ENSG00000276521 ENSG00000276528 ENSG00000276706 ENSG00000276784 ENSG00000276805 ENSG00000276991 ENSG00000277035 ENSG00000277072 ENSG00000277143
ENSG00000277192 ENSG00000277269 ENSG00000277324 ENSG00000277444 ENSG00000277460 ENSG00000277496 ENSG00000277502 ENSG00000277524 ENSG00000277527 ENSG00000277553 ENSG00000277583 ENSG00000277602 ENSG00000277718 ENSG00000277732 ENSG00000277748 ENSG00000277757 ENSG00000277782 ENSG00000277809 ENSG00000277830 ENSG00000278013 ENSG00000278020 ENSG00000278041 ENSG00000278324 ENSG00000278400 ENSG00000278498
ENSG00000278572 ENSG00000278592 ENSG00000278778 ENSG00000278863 ENSG00000278898 ENSG00000278913 ENSG00000278928 ENSG00000278933 ENSG00000278952 ENSG00000278953 ENSG00000278965 ENSG00000278982 ENSG00000278990 ENSG00000278993 ENSG00000278999 ENSG00000279001 ENSG00000279005 ENSG00000279011 ENSG00000279075 ENSG00000279089 ENSG00000279109 ENSG00000279114 ENSG00000279119 ENSG00000279137 ENSG00000279140
ENSG00000279152 ENSG00000279164 ENSG00000279179 ENSG00000279212 ENSG00000279227 ENSG00000279229 ENSG00000279243 ENSG00000279257 ENSG00000279259 ENSG00000279273 ENSG00000279306 ENSG00000279320 ENSG00000279322 ENSG00000279340 ENSG00000279344 ENSG00000279348 ENSG00000279360 ENSG00000279363 ENSG00000279368 ENSG00000279369 ENSG00000279396 ENSG00000279407 ENSG00000279430 ENSG00000279431 ENSG00000279446
ENSG00000279450 ENSG00000279459 ENSG00000279491 ENSG00000279520 ENSG00000279527 ENSG00000279584 ENSG00000279602 ENSG00000279610 ENSG00000279613 ENSG00000279617 ENSG00000279631 ENSG00000279635 ENSG00000279673 ENSG00000279686 ENSG00000279689 ENSG00000279691 ENSG00000279692 ENSG00000279697 ENSG00000279719 ENSG00000279742 ENSG00000279774 ENSG00000279775 ENSG00000279799 ENSG00000279803 ENSG00000279821
ENSG00000279840 ENSG00000279879 ENSG00000279883 ENSG00000279886 ENSG00000279892 ENSG00000279910 ENSG00000279939 ENSG00000280129 ENSG00000280138 ENSG00000280139 ENSG00000280153 ENSG00000280155 ENSG00000280161 ENSG00000280167 ENSG00000280178 ENSG00000280185 ENSG00000280186 ENSG00000280187 ENSG00000280194 ENSG00000280215 ENSG00000280221 ENSG00000280232 ENSG00000280248 ENSG00000280277 ENSG00000280285
ENSG00000280288 ENSG00000280299 ENSG00000280302 ENSG00000280304 ENSG00000280331 ENSG00000280347 ENSG00000280367 ENSG00000280401 ENSG00000280406 ENSG00000280414 ENSG00000280426 ENSG00000280440 ENSG00000280530 ENSG00000280571 ENSG00000280607 ENSG00000280671 ENSG00000280987 ENSG00000281039 ENSG00000281126 ENSG00000281162 ENSG00000281501 ENSG00000281613 ENSG00000281655 ENSG00000281674 ENSG00000281760
ENSG00000281873 ENSG00000282278 ENSG00000282501 ENSG00000282682 ENSG00000282718 ENSG00000282836 ENSG00000282870 ENSG00000282922 ENSG00000282933 ENSG00000282995 ENSG00000282996 ENSG00000283101 ENSG00000283138 ENSG00000283143 ENSG00000283156 ENSG00000283176 ENSG00000283186 ENSG00000283189 ENSG00000283224 ENSG00000283234 ENSG00000283263 ENSG00000283270 ENSG00000283299 ENSG00000283316 ENSG00000283332
ENSG00000283352 ENSG00000283355 ENSG00000283368 ENSG00000283467 ENSG00000283620 ENTPD1 ENTPD1-AS1 ENTPD2 ENTPD4 ENTPD5 ENTPD6 ENTPD7 ENTR1 ENTREP2 ENY2 EOGT EOLA1 EOLA1-DT EOLA2-DT EP300-AS1 EP400 EP400P1 EPB41 EPB41L2 EPB41L3
EPB41L5 EPC2 EPCIP-AS1 EPDR1 EPG5 EPHA1 EPHA1-AS1 EPHA3 EPHA5 EPHA5-AS1 EPHA6 EPHA7 EPHB2 EPHB4 EPHB6 EPHX1 EPM2A EPN1 EPN2-AS1 EPN3 EPOR EPPK1 EPRS1 EPS15 EPS15-AS1
EPS8 EPS8L1 EPS8L2 EPSTI1 ERAL1 ERAP1 ERAS ERBB2 ERBB3 ERBIN ERC1 ERCC1 ERCC3 ERCC4 ERCC5 ERCC6 ERCC6L2 ERCC6L2-AS1 ERF ERG ERGIC1 ERGIC3 ERI1 ERI2 ERLEC1
ERLIN1 ERLIN2 ERLN ERMAP ERMARD ERMN ERMP1 ERN1 ERP29 ERRFI1 ERVE-5 ERVFRD-1 ERVK3-1 ERVV-2 ESAM ESAM-AS1 ESCO1 ESCO2 ESD ESF1 ESPL1 ESR1 ESR2 ESRP1 ESRP2
ESRRA ESRRB ESRRG ESYT1 ESYT2 ETF1 ETFA ETFDH ETFRF1 ETNK2 ETNPPL ETS1-AS1 ETS2 ETV1 ETV3 ETV4 ETV5 ETV6 EVA1B EVA1C EVI2A EVI2B EVI5L EVL EVPLL
EWSAT1 EWSR1 EXD1 EXD2 EXO1 EXOC1 EXOC1L EXOC2 EXOC3 EXOC3L2 EXOC3L4 EXOC5 EXOC6 EXOC6B EXOC7 EXOC8 EXOG EXOSC1 EXOSC10 EXOSC2 EXOSC3 EXOSC4 EXOSC5 EXOSC8 EXOSC9
EXT1 EXT2 EXTL1 EXTL2 EXTL3 EXTL3-AS1 EYA1 EYA2 EYA3 EYS EZR F12 F13A1 F2R F2RL1 F2RL3 F8 FA2H FAABTP FAAP100 FAAP20 FAAP24 FABP5P5 FADS1 FADS2
FADS6 FAF2 FAH FAHD2A FAIM FAM107B FAM110A FAM111A FAM111A-DT FAM114A2 FAM117A FAM117B FAM120AOS FAM120B FAM124A FAM124B FAM131A FAM131B-AS2 FAM131C FAM133B FAM13A FAM13C FAM149B1 FAM151B FAM151B-DT
FAM161A FAM161B FAM162A FAM163B FAM167A FAM168A FAM169A FAM169BP FAM171B FAM174B FAM174C FAM184A FAM187A FAM204A FAM219B FAM220A FAM221A FAM222A FAM222B FAM227A FAM227B FAM228B FAM234A FAM234B FAM32A
FAM3C FAM47E FAM47E-STBD1 FAM53B FAM53B-AS1 FAM76B FAM78A FAM86C1P FAM86C2P FAM86JP FAM89A FAM89B FAM8A1 FAM91A1 FAN1 FANCA FANCD2 FANCE FANCL FANK1 FAR2 FARP1 FARS2 FARSA-AS1 FAS
FASN FASTKD3 FASTKD4 FASTKD5 FAT1 FAXDC2 FBH1 FBN1 FBN1-DT FBP1 FBRS FBRSL1 FBXL12 FBXL13 FBXL14 FBXL17 FBXL19 FBXL19-AS1 FBXL3 FBXL4 FBXL5 FBXL9P FBXO10 FBXO11 FBXO15
FBXO21 FBXO22 FBXO24 FBXO25 FBXO28 FBXO3 FBXO31 FBXO33 FBXO34 FBXO34-AS1 FBXO36 FBXO38 FBXO4 FBXO41 FBXO42 FBXO44 FBXO45 FBXO48 FBXO7 FBXO8 FBXO9 FBXW11 FBXW12 FBXW2 FBXW4
FBXW5 FBXW7 FBXW8 FCAR FCER1G FCF1 FCF1P3 FCGR1BP FCGR2A FCGRT FCHO1 FCHSD1 FCHSD2 FCMR FCN1 FCRL5 FCRLB FCSK FDFT1 FDPS FDX1 FDX2 FDXR FECH FEM1A
FEM1B FER FER1L4 FERMT2 FERMT3 FES FEV FFAR3 FFAR4 FGD2 FGD4 FGD5 FGD5-AS1 FGD6 FGF12 FGF13 FGF16 FGF18 FGF5 FGF9 FGFR1 FGFR3 FGFR3P3 FGFR4 FGG
FGGY FGR FHDC1 FHIP1A FHIP1B FHIP2A FHIT FHL1 FHL2 FHL3 FIBP FICD FIG4 FIGNL1 FILIP1L FIP1L1 FIRRE FITM2 FIZ1 FJX1 FKBP14 FKBP15 FKBP1A FKBP5 FKBP7
FKBP8 FKBP9 FKBPL FLACC1 FLAD1 FLCN FLI1 FLJ16779 FLJ30679 FLJ33534 FLJ38576 FLJ42393 FLNC-AS1 FLOT1 FLOT2 FLT3LG FLVCR1 FLVCR1-DT FLVCR2 FMC1 FMN1 FMNL1 FMNL3 FMO3 FMO5
FMR1 FMR1-AS1 FNBP1 FNBP1L FNDC11 FNDC3A FNDC3B FNIP2 FNTA FNTB FO704657.1 FOCAD FOCAD-AS1 FOLH1 FOLR2 FOSL1 FOSL2 FOXA1 FOXK2 FOXM1 FOXN2 FOXN3 FOXN3-AS1 FOXO3 FOXO6-AS1
FOXP1 FOXP2 FOXP4 FOXP4-AS1 FOXRED1 FP325332.1 FPGS FPGT FPGT-TNNI3K FPR1 FPR2 FRA10AC1 FRAT1 FRG1 FRG1-DT FRG1BP FRG1HP FRMD3 FRMD4A FRMD4B FRMD5 FRMPD1 FRMPD2 FRRS1 FRS2
FRS3 FRYL FSAF1 FSBP FSCN3 FSD1L FSD2 FSIP1 FST FSTL1 FTH1 FTLP19 FTO FTSJ3 FTX FUBP1 FUBP3 FUCA1 FUCA2 FUNDC2 FUT6 FUZ FXN FXNP2 FXR1
FXYD2 FXYD3 FXYD5 FYB1 FYCO1 FYN FYRD1 FYTTD1 FZD4 FZD4-DT FZD7 FZR1 G2E3 G3BP1 G3BP2 G6PC2 G6PC3 G6PD GAA GAB1 GAB3 GABARAP GABARAPL1 GABBR1 GABPA
GABPB1 GABRE GAD1 GADD45B GADD45G GADL1 GAK GAL3ST1 GAL3ST4 GALK1 GALK2 GALNT1 GALNT10 GALNT13 GALNT18-AS1 GALNT2 GALNT3 GALNT4 GALNT6 GALNT7 GALNT7-DT GALNT8 GALT GAMT GAN
GANAB GANC GAPDH GAPDHP56 GAPLINC GAPT GAPVD1 GAR1 GAR1-DT GARIN1A GARIN1B GARIN2 GARNL3 GARS1 GART GAS1 GAS1RR GAS2 GAS5 GAS7 GASK1A GATA6 GATA6-AS1 GATAD1 GATAD2A
GATAD2B GATB GATC GATD1 GAU1 GBA1 GBA1LP GBA2 GBGT1 GBP2 GBP5 GCA GCAT GCAWKR GCC1 GCC2 GCC2-AS1 GCDH GCFC2 GCHFR GCLM GCN1 GCNT1 GCNT2 GCNT2P1
GCSAM GCSAML GDAP1 GDE1 GDF11 GDF15 GDF5 GDF7 GDI1 GDI2 GDNF GDPD1 GDPD4 GDPD5 GDPGP1 GEMIN5 GEMIN6 GEMIN7 GEMIN8 GEN1 GFAP GFI1 GFI1B GFM2 GFOD1
GFUS GGA1 GGA3 GGACT GGCT GGCX GGH GGPS1 GGT7 GHDC GHET1 GHRL GHRLOS GHSR GIGYF2 GIHCG GIMAP1 GIMAP1-GIMAP5 GIMAP5 GIMAP6 GIN1 GINM1 GINS3 GIPC1 GIT2
GJB6 GJC3 GLA GLB1 GLB1L GLCCI1 GLE1 GLG1 GLI1 GLI2 GLI3 GLIPR1 GLIPR2 GLIS1 GLIS3 GLMN GLOD4 GLRB GLRX2 GLRX3 GLRX5 GLS GLS2 GLT8D1 GLT8D2
GLTP GLUD1 GLUD1P2 GLUD1P3 GLUL GLYATL1-AS1 GLYCTK GM2A GMCL1 GMDS GMDS-DT GMEB2 GMFB GMFG GMPR2 GMPS GNA11 GNA13 GNA14 GNA15 GNA15-DT GNAI1 GNAI2 GNAI3 GNAL
GNAO1 GNAQ GNAS GNAT1 GNB1L GNB2 GNB4 GNB5 GNE GNG12-AS1 GNG2 GNG5 GNGT2 GNL1 GNL2 GNL3 GNPAT GNPDA1 GNPDA2 GNPNAT1 GNPTAB GNS GOLGA1 GOLGA3 GOLGA4
GOLGA5 GOLGA7 GOLGA7B GOLGA7B-DT GOLGA8B GOLIM4 GOLPH3 GOLPH3L GOLT1B GON4L GON7 GORAB-AS1 GORASP1 GORASP2 GOSR1 GOSR2 GOT2 GP1BA GP5 GP6 GP9 GPA33 GPALPP1 GPAM GPANK1
GPAT3 GPAT4 GPATCH11 GPATCH2L GPATCH3 GPATCH4 GPBP1 GPBP1L1 GPC5 GPCPD1 GPD1L GPD2 GPER1 GPHRA GPI GPIHBP1 GPLD1 GPN1 GPN2 GPN3 GPNMB GPR107 GPR108 GPR132 GPR137
GPR137C GPR141 GPR146 GPR155 GPR158 GPR160 GPR161 GPR17 GPR176 GPR179 GPR199P GPR34 GPR35 GPR55 GPR63 GPR68 GPR84 GPRASP1 GPRC5A GPRC5C GPRC5D-AS1 GPS2P2 GPSM2 GPSM3 GPT
GPT2 GPX1 GPX2 GPX4 GPX5 GPX7 GRAMD1A GRAMD1B GRAMD1C GRAMD4 GRAP2 GRB14 GRB2 GRHL1 GRHL2 GRHL2-DT GRHL3 GRHPR GRID1-AS2 GRIFIN GRIK1-AS3 GRINA GRIP1 GRIPAP1 GRK2
GRK3 GRK3-AS1 GRK6 GRM7-AS3 GRM8 GRN GRPEL1 GRPEL2 GRWD1 GS1-24F4.2 GSAP GSDMA GSDMC GSDMD GSE1 GSEC GSG1 GSK3A GSK3B GSK3B-DT GSKIP GSN GSN-AS1 GSPT1 GSR
GSS GSTA4 GSTK1 GSTM2 GSTM4 GSTO1 GSTO2 GSTP1 GSX2 GTF2A1L GTF2A2 GTF2B GTF2E2 GTF2F1 GTF2F2 GTF2H1 GTF2H3 GTF2H4 GTF2I GTF2IP12 GTF2IRD1P1 GTF3C3 GTF3C4 GTF3C5 GTF3C6
GTF3C6P3 GTPBP3 GTPBP8 GTSF1 GUCD1 GUCY1A1 GUCY1B1 GUCY2D GUF1 GUK1 GUSB GUSBP1 GUSBP11 GUSBP5 GVQW3 GXYLT1P5 GXYLT1P7 GXYLT2 GYG1 GYPC GYS1 GZF1 GZMOP H1-2 H1-4
H1-8 H2AC11 H2AC12 H2AC21 H2AC6 H2AJ H2AX H2AZ2 H2AZ2-DT H2BC1 H2BC11 H2BC12 H2BC4 H2BC6 H2BC9 H3-3A H3-3B H3C11 H3C12 H3C4 H3C7 H3C9P H3P11 H3P33 H3P36
H4C13 H4C16 H4C2 H4C3 H4C4 H4C5 H4C8 H6PD HAAO HACD1 HACD2 HACD3 HACE1 HACL1 HADHA HADHB HAL HAPLN1 HAPLN2 HARBI1 HARS1 HARS2 HASPIN HAUS2 HAUS4
HAUS5 HAUS5-DT HAUS8 HAVCR2 HAX1 HBD HBP1 HBS1L HCFC1 HCG20 HCG27 HCK HCLS1 HCST HDAC1 HDAC10 HDAC2 HDAC4 HDAC5 HDAC6 HDAC7 HDC HDDC3 HDGF HDGFL2
HDHD2 HDHD3 HDHD5 HDHD5-AS1 HDLBP HEATR3 HEATR5A HEATR5A-DT HEATR5B HEBP1 HEBP2 HECTD1 HECTD2 HECW1 HECW1-IT1 HECW2 HECW2-AS1 HELB HELQ HELZ HELZ2 HEMGN HEMK1 HEMK2 HENMT1
HEPH HERC1 HERC3 HERC5 HERPUD1 HERPUD2 HERPUD2-AS1 HES1 HEXA HEXA-AS1 HEXB HEXD HEXIM1 HEXIM2 HEXIM2-AS2 HEY1 HEY2 HEY2-AS1 HEYL HGD HGS HGSNAT HHEX HHIP HHLA1
HHLA2 HIBADH HIBCH HID1 HIF1A HIF1A-AS3 HIF1AN HIGD1A HIGD2B HIKESHI HILPDA HILPDA-AS1 HINT1 HINT3 HIP1 HIP1R HIPK1 HIPK1-AS1 HIRA HISLA HIST1H3B HIST1H3C HIVEP2 HK1 HK3
HLA-DMA HLA-DMB HLA-DPA1 HLA-DPB1 HLA-F-AS1 HLA-H HLCS HLTF HLTF-AS1 HLX HM13 HM13-AS1 HMBS HMG20A HMGA1 HMGA2-AS1 HMGB1 HMGB1P19 HMGB3P4 HMGCL HMGCLL1 HMGCR HMGCS1 HMGN1 HMGN1P12
HMGN1P13 HMGN1P15 HMGN1P32 HMGN2 HMGN3-AS1 HMGN4 HMGXB3 HMGXB4 HMHB1 HMOX1 HNMT HNRNPA0 HNRNPA1 HNRNPA1P49 HNRNPA2B1 HNRNPA3 HNRNPA3P12 HNRNPAB HNRNPC HNRNPD HNRNPDL HNRNPF HNRNPH1 HNRNPH2 HNRNPH3
HNRNPK HNRNPL HNRNPLL HNRNPM HNRNPR HNRNPU HNRNPUL1 HNRNPUL2 HNRNPUL2-BSCL2 HOGA1 HOMER1 HOMER2 HOMER3 HOOK2 HOPX HOTAIRM1 HOXA-AS3 HOXA11-AS HOXA3 HOXA6 HOXC4 HOXC8 HOXD8 HP HPCAL1
HPF1 HPGD HPN HPS3 HPS4 HPS5 HPS6 HPSE HPSE2 HPX HR HRAS HRH2 HS1BP3 HS2ST1 HS3ST1 HS3ST3A1 HS6ST1 hsa-mir-423 HSBP1L1 HSCB HSD11B1L HSD17B1-AS1 HSD17B11 HSD17B12
HSD17B3-AS1 HSD17B4 HSD17B6 HSD3B7 HSD52 HSDL2 HSF1 HSP90AA1 HSP90B1 HSP90B2P HSPA12A-AS1 HSPA12B HSPA14 HSPA1A HSPA1B HSPA4 HSPA8 HSPA8P13 HSPA8P3 HSPA9 HSPB1 HSPB6 HSPBAP1 HSPD1 HSPE1
HSPE1-MOB4 HTATSF1 HTR2A HTR5A HTR7P1 HTRA2 HTRA4 HTT HUNK HUS1 HVCN1 HYAL2 HYAL3 HYCC1 HYDIN HYLS1 HYOU1 IAH1 IARS1 IARS2 IBA57-DT IBTK ICA1L ICAM1 ICAM2
ICAM3 ICAM4 ICE1 ICE2 ID2 ID2-AS1 ID3 IDE IDH1 IDH3A IDH3B IDI1 IDS IDUA IER2 IER3 IER5 IFFO2 IFI16 IFI27L1 IFI30 IFI44L IFI6 IFIH1 IFITM1
IFITM2 IFITM3 IFNAR1 IFNAR2 IFNAR2-IL10RB IFNG-AS1 IFNGR2 IFRD1 IFRD2 IFT122 IFT140 IFT20 IFT22 IFT27 IFT46 IFT52 IFT56 IFT57 IFT70A IFT74 IFT74-AS1 IFT88 IFTAP IGBP1 IGF1
IGF1R IGF2BP2 IGF2BP2-AS1 IGF2BP3 IGF2R IGFBP1 IGFBP2 IGFBP3 IGFBP6 IGFBP7 IGFBP7-AS1 IGFLR1 IGHMBP2 IGHV3-30-2 IGHV3-38 IGHV3-52 IGHV3-53 IGHV4-39 IGHVII-22-1 IGHVII-51-2 IGHVIII-25-1 IGKC IGKV2-30 IGKV2D-30 IGKV2D-40
IGLJ5 IGLL1 IGLV1-51 IGLV3-19 IGLV3-7 IGLV3-9 IGLV6-57 IGLV7-46 IGSF11 IGSF11-AS1 IGSF23 IGSF8 IGSF9 IK IKBIP IKBKB IKBKB-DT IKBKE IKBKG IKZF1 IKZF3 IKZF4 IKZF5 IL10 IL10RA
IL10RB IL12B IL15RA IL16 IL17B IL17RA IL17RE IL18R1 IL18RAP IL19 IL1R1 IL1R2 IL1RAP IL1RN IL21R IL23A IL23R IL2RB IL31RA IL32 IL33R IL3RA IL40 IL4I1 IL4R
IL5 IL5RA IL6 IL6R IL6R-AS1 IL6ST IL6ST-DT IL7R IL9R ILDR2 ILF2 ILF3 ILF3-DT ILK ILKAP IMMP1L IMMP2L IMMT IMMTP1 IMP4 IMPA1 IMPA2 IMPACT IMPDH1 IMPDH1P10
IMPDH2 INA INAFM1 INAVA INCENP ING1 ING2 ING2-DT ING3 ING4 ING5 INHA INHBE INKA1 INKA2 INKA2-AS1 INO80 INO80B INO80B-WBP1 INO80C INPP1 INPP4B INPP5A INPP5B INPP5D
INPP5F INPP5K INS INS-IGF2 INSC INSIG1 INSIG1-DT INSIG2 INSR INSYN2B INTS1 INTS10 INTS13 INTS14 INTS2 INTS3 INTS4 INTS5 INTS6 INTS6-AS1 INTS7 INTS9 INTU IP6K1 IP6K2
IPCEF1 IPMK IPO11 IPO13 IPO4 IPO7 IPO8 IPO9-AS1 IPPK IQANK1 IQCB1 IQCF3 IQCH IQCH-AS1 IQCN IQGAP1 IQGAP2 IQGAP3 IQSEC1 IQSEC2 IQSEC3 IRAG1-AS1 IRAG2 IRAK1BP1 IRAK2
IRAK3 IREB2 IRF2 IRF2-DT IRF2BP1 IRF2BP2 IRF3 IRF5 IRF6 IRF8 IRGM IRGQ IRX3 ISCA1 ISCA2 ISG20 ISG20L2 ISLR IST1 ISYNA1 ITFG1 ITGA11 ITGA2 ITGA2-AS1 ITGA2B
ITGA3 ITGA4 ITGA5 ITGA6 ITGA7 ITGA9-AS1 ITGAE ITGAL ITGAM ITGAV ITGAX ITGB1 ITGB1-DT ITGB1BP1 ITGB1BP2 ITGB2 ITGB2-AS1 ITGB3 ITGB3BP ITGB4 ITGB5 ITGB6 ITGB7 ITIH1 ITIH4
ITIH5 ITLN1 ITM2A ITM2C ITPA ITPKA ITPKB ITPKB-IT1 ITPR1 ITPR1-DT ITPR2 ITPRID2 ITPRIP ITPRIPL1 ITSN1 ITSN2 IVD IVNS1ABP IWS1 IZUMO4 JADE1 JADE2 JADE3 JAG1 JAGN1
JAK1 JAK2 JAK3 JAM2 JAM3 JARID2 JARID2-AS1 JAZF1 JHY JMJD1C JMJD4 JMJD6 JOSD1 JOSD2 JPH1 JPT1 JPT2 JPX JRK JUN JUNB JUP KALRN KANK1 KANK2
KANK4 KANSL1 KANSL1-AS1 KANSL1L KANSL2 KANSL3 KANTR KARS1 KARS1P1 KASH5 KAT14 KAT2B KAT5 KAT6A KAT6B KAT7 KAT7P1 KAT8 KATNAL2 KATNB1 KAZALD1 KAZALD1-DT KAZN KBTBD2 KBTBD3
KBTBD6 KBTBD6-DT KBTBD7 KCMF1 KCNA10 KCNAB2 KCNC3 KCNC4 KCND2 KCNE4 KCNF1 KCNG3 KCNH1 KCNH4 KCNH7-AS1 KCNH8 KCNIP1 KCNIP1-OT1 KCNIP2 KCNIP2-AS1 KCNIP3 KCNIP4-IT1 KCNJ11 KCNJ12 KCNJ15
KCNJ16 KCNJ2 KCNJ2-AS1 KCNJ5-AS1 KCNK1 KCNK12 KCNK17 KCNK5 KCNK9 KCNMA1-AS2 KCNN1 KCNN2 KCNN4 KCNQ2 KCNQ5 KCNS2 KCNS3 KCP KCTD1 KCTD10 KCTD13 KCTD15 KCTD16 KCTD18 KCTD20
KCTD21 KCTD21-AS1 KCTD6 KCTD7 KCTD9 KDELR2 KDM1A KDM1B KDM2A KDM2B KDM3A KDM4A KDM4B KDM4C KDM4D KDM5A KDM5B KDM5C KDM6B KDM7A KDM7A-DT KDM8 KDR KDSR-DT KEAP1
KEL KHDC1 KHDC1-AS1 KHDRBS1 KHDRBS3 KIAA0087 KIAA0232 KIAA0319L KIAA0513 KIAA0586 KIAA0753 KIAA0825 KIAA0930 KIAA1143 KIAA1143P2 KIAA1586 KIAA1614 KIAA1671 KIAA1958 KIAA2013 KIDINS220 KIF11 KIF13A KIF14 KIF15
KIF16B KIF17 KIF18A KIF18B KIF1B KIF20B KIF23 KIF23-AS1 KIF26B KIF2A KIF2C KIF3A KIF3B KIF3C KIF5B KIF9 KIFAP3 KIFBP KIFC1 KIFC2 KIFC3 KIN KIR3DX1 KIRREL2 KIRREL3
KIT KITLG KIZ KLC1 KLC4 KLF10 KLF11 KLF13 KLF14 KLF16 KLF2 KLF2-DT KLF6 KLF7 KLHDC10 KLHDC2 KLHDC4 KLHL18 KLHL2 KLHL20 KLHL21 KLHL22 KLHL26 KLHL28 KLHL35
KLHL4 KLHL42 KLHL6 KLHL7 KLHL8 KLHL9 KLLN KLRG1 KLRG2 KLRK1 KMT2A KMT2B KMT2C KMT2D KMT5A KMT5B KMT5C KNL1 KNTC1 KPNA2 KPNA2P1 KPNA3 KPNA4 KPNA4P1 KPNA5
KPNA6 KPNB1 KPNB1-DT KPRP KPTN KRABD3 KRABD4 KRCC1 KREMEN1 KRI1 KRIT1 KRR1 KRT1 KRT15 KRT17 KRT17P6 KRT18P22 KRT18P55 KRT18P56 KRT2 KRT223P KRT5 KRT7 KRT78 KRT8
KRT80 KRT8P37 KRTAP10-8 KRTAP12-1 KRTAP12-5P KRTAP16-1 KRTAP19-3 KRTAP2-5P KRTAP29-1 KRTAP5-3 KRTAP5-5 KRTAP5-8 KRTAP6-2 KSR1 KTN1 KY KYAT1 KYNU L1TD1 L3MBTL1 L3MBTL2 L3MBTL3 LACTB LACTB2 LACTB2-AS1
LAIR1 LAIR2 LAMA2 LAMA3 LAMB2 LAMC1 LAMP1 LAMP3 LAMTOR1 LAMTOR2 LAMTOR5 LAMTOR5-AS1 LAP3 LAPTM4A LAPTM4B LAPTM5 LARP1 LARP1B LARP4 LARP4B LARP4B-DT LARP7 LARP7P4 LARS2 LASP1
LAT LATS1 LAX1 LBHD1 LBR LBX1 LBX2 LCA5L LCDR LCE3A LCLAT1 LCN6 LCOR LCORL LCP1 LCP2 LCT-AS1 LDAF1 LDAH LDC1P LDHA LDHB LDHD LDLR LDLRAD3
LDLRAD4 LDLRAP1 LEFTY1 LEKR1 LEMD2 LEMD3 LENG1 LEPR LEPROT LEPROTL1 LETM1 LETMD1 LFNG LGALS1 LGALS12 LGALS13 LGALS2 LGALS3BP LGALS8 LGALS8-AS1 LGALS9 LGI1 LGI2 LGI3 LGR4
LGR6 LHFPL2 LHPP LHX1 LHX1-DT LHX6 LIAS LIAT1 LIG1 LIG3 LIG4 LILRA1 LILRA2 LILRA5 LILRB1 LILRB4 LILRB5 LILRP2 LIMA1 LIMCH1 LIMD1 LIMD2 LIMK1 LIMK2 LIMS1
LIMS1-AS1 LIMS2 LIN37 LIN54 LIN7B LIN7C LINC00028 LINC00113 LINC00243 LINC00293 LINC00301 LINC00310 LINC00327 LINC00339 LINC00426 LINC00460 LINC00467 LINC00471 LINC00472 LINC00488 LINC00506 LINC00513 LINC00523 LINC00528 LINC00539
LINC00602 LINC00629 LINC00635 LINC00640 LINC00652 LINC00680 LINC00708 LINC00853 LINC00856 LINC00861 LINC00862 LINC00871 LINC00877 LINC00881 LINC00886 LINC00896 LINC00921 LINC00922 LINC00926 LINC00933 LINC00964 LINC00968 LINC00973 LINC00996 LINC01003
LINC01007 LINC01011 LINC01012 LINC01013 LINC01038 LINC01043 LINC01074 LINC01087 LINC01089 LINC01116 LINC01128 LINC01132 LINC01140 LINC01144 LINC01152 LINC01159 LINC01163 LINC01164 LINC01176 LINC01195 LINC01206 LINC01210 LINC01215 LINC01249 LINC01258
LINC01262 LINC01275 LINC01303 LINC01347 LINC01353 LINC01359 LINC01366 LINC01392 LINC01393 LINC01395 LINC01399 LINC01409 LINC01413 LINC01431 LINC01451 LINC01465 LINC01482 LINC01484 LINC01485 LINC01497 LINC01504 LINC01506 LINC01511 LINC01535 LINC01558
LINC01565 LINC01572 LINC01585 LINC01600 LINC01602 LINC01607 LINC01623 LINC01635 LINC01664 LINC01679 LINC01686 LINC01704 LINC01770 LINC01775 LINC01777 LINC01778 LINC01779 LINC01816 LINC01819 LINC01833 LINC01844 LINC01864 LINC01876 LINC01885 LINC01890
LINC01929 LINC01931 LINC01943 LINC01960 LINC01962 LINC01979 LINC01980 LINC01992 LINC02008 LINC02026 LINC02028 LINC02029 LINC02071 LINC02090 LINC02104 LINC02112 LINC02139 LINC02140 LINC02153 LINC02159 LINC02160 LINC02166 LINC02200 LINC02218 LINC02226
LINC02260 LINC02272 LINC02285 LINC02288 LINC02352 LINC02361 LINC02367 LINC02377 LINC02391 LINC02395 LINC02400 LINC02404 LINC02453 LINC02454 LINC02458 LINC02481 LINC02482 LINC02517 LINC02518 LINC02540 LINC02552 LINC02569 LINC02608 LINC02610 LINC02611
LINC02614 LINC02615 LINC02620 LINC02623 LINC02624 LINC02642 LINC02643 LINC02658 LINC02659 LINC02683 LINC02703 LINC02709 LINC02722 LINC02724 LINC02727 LINC02728 LINC02735 LINC02739 LINC02749 LINC02757 LINC02762 LINC02772 LINC02777 LINC02815 LINC02846
LINC02851 LINC02863 LINC02870 LINC02875 LINC02891 LINC02901 LINC02930 LINC02945 LINC02955 LINC02980 LINC02982 LINC02983 LINC03002 LINC03007 LINC03013 LINC03014 LINC03015 LINC03016 LINC03023 LINC03033 LINC03100 LINC03125 LINC03140 LINC03143 LINC03146
LINC03235 LINS1 LIPG LIPT1 LIPT2 LIPT2-AS1 LITAF LIX1L LLGL2 LLPH LLPH-DT LMAN1 LMAN2 LMAN2L LMBR1 LMBRD1 LMCD1 LMF2 LMLN LMNA LMNB1 LMNB1-DT LMNB2 LMNTD2 LMO2
LMO4 LMO7 LMO7-AS1 LMTK2 LNC-LBCS LNCATV LNCMB1 LNCOC1 LNP1 LNPEP LNX1 LNX1-AS2 LNX2 LOC100128059 LOC100128293 LOC100129434 LOC100129844 LOC100129923 LOC100130357 LOC100130612 LOC100131041 LOC100131736 LOC100132834 LOC100288590 LOC100288637
LOC100289479 LOC100310782 LOC100418885 LOC100419073 LOC100419293 LOC100419318 LOC100420096 LOC100420119 LOC100420385 LOC100420540 LOC100420864 LOC100421116 LOC100421173 LOC100421259 LOC100422106 LOC100422399 LOC100422526 LOC100505942 LOC100506235 LOC100506274 LOC100506444 LOC100506937 LOC100507250 LOC100652758 LOC100996437
LOC100996660 LOC101060000 LOC101926907 LOC101926956 LOC101927018 LOC101927344 LOC101927511 LOC101927572 LOC101927588 LOC101927608 LOC101927609 LOC101927661 LOC101927687 LOC101927690 LOC101927702 LOC101928009 LOC101928053 LOC101928295 LOC101928389 LOC101928796 LOC101929408 LOC101929457 LOC101929494 LOC101929566 LOC101929698
LOC102723324 LOC102723536 LOC102723566 LOC102723604 LOC102723701 LOC102724019 LOC102724323 LOC102724877 LOC105274304 LOC105369167 LOC105369187 LOC105369728 LOC105369908 LOC105370103 LOC105370489 LOC105370532 LOC105370670 LOC105370777 LOC105370792 LOC105370969 LOC105371046 LOC105371279 LOC105371430 LOC105371773 LOC105371789
LOC105371956 LOC105371993 LOC105372165 LOC105372187 LOC105372209 LOC105372430 LOC105372480 LOC105372738 LOC105373223 LOC105374042 LOC105374593 LOC105374796 LOC105374910 LOC105374971 LOC105375614 LOC105375743 LOC105375753 LOC105375878 LOC105375903 LOC105375924 LOC105376034 LOC105376314 LOC105376350 LOC105376805 LOC105376892
LOC105377043 LOC105377134 LOC105377203 LOC105377329 LOC105377438 LOC105377543 LOC105377797 LOC105377853 LOC105378242 LOC105378305 LOC105378933 LOC107984010 LOC107984948 LOC107985101 LOC107985532 LOC107985535 LOC107986277 LOC107986281 LOC107986494 LOC107986777 LOC112267977 LOC117779438 LOC122526780 LOC124900243 LOC124900246
